DisGeNET Gene-Disease Associations
Organism: Homo sapiens
Source: Harmonizome
Gene-disease associations sourced from curated repositories, GWAS catalogues, animal models and the scientific literature

Surface Epithelial-Stromal Tumor: CYLD, KRAS, MYC, SATB2, SIX2, TP53
Prognostic Breast Cancer Ajcc V8: BRCA1, ERBB2, ESR1, HPSE, TERT
Startle Epilepsy: IL1RAPL1
Retinal Astrocytic Hamartoma: ABCA4, PLXNA2
Skeletal Malocclusion: COL1A1, HDAC4, KAT6B, PAX7, TBX5
Mediastinal Lymphangioma: PIK3CA
Left Ventricular Dyssynchrony: CALCR, CALR, PHB1, SLC6A8
Cough Variant Asthma: IL25, MYDGF, NLRP3
  An asthma that is characterized by chronic nonproductive cough without shortness of breath. (Human Disease Ontology, DOID_12323)
Diffuse Goiter: TSHR
Prinzmetal'S Variant Angina: ABCC9, MED23, NOS3
Rupture Of Artery: COL3A1, COL5A1, FKBP14, PLOD1, PLOD3
Laryngeal Small Cell Carcinoma: KIT, PDGFRA
Infant Gynecomastia: PRL
Xq25 Triplication Syndrome: STAG2
Mild Persistent Asthma: ADRB2
Pulmonary Mycobacterium Avium Complex Infection: CFTR, SLC11A1
Bilobate Gallbladder: B3GLCT
  The presence of a bilobed gallbladder, related to a duplication of the gallbladder primordium. (Human Phenotype Ontology, HP_0005608)
Mucin-Producing Adenocarcinoma: SELP
Mucosal Neuromas: MT1A, NTRK1, RET
Congenital Varicella Syndrome: ACHE
Mitochondrial Myopathy: MT-CO3, MT-ATP6, MT-CYB, PUS1, TRMU, YARS2
  A myopathy that is characterized by mitochondrial dysfunction. (Human Disease Ontology, DOID_699)
Adhesive Capsulitis: EGR3, FN1, RLN2, TGFB1, TNC
Clinical Anxiety: CFP
Urinary Outflow Obstruction: BCL2
Bilateral Agenesis: CFTR, HNF1B
Grass Allergy: AKR1B1, FDXR
Gestational Diabetes: ADIPOQ, LNPEP, SLC2A4
Paralytic Rabies: THBS1
Dandy Walker Cyst: DHCR7
Bladder Cancer, Transitional Cell, Somatic: KRAS
